# lipid modification

Organism: Schizosaccharomyces pombe
Source: Gene Ontology annotations
Aspect: biological process
Evidence codes: IBA biological aspect of ancestor

The covalent alteration of one or more fatty acids in a lipid, resulting in a change in the properties of the lipid.

Genes annotated directly (1):
- ale1 (MBOAT family O-acyltransferase): involved in, IBA

Further genes annotated to more specific terms (13):
- etf1 (electron transfer flavoprotein alpha subunit)
- etf2 (electron transfer flavoprotein alpha subunit)
- fig4 (inositol polyphosphate phosphatase)
- hac1 (2-hydroxyacyl-CoA lyase Hac1)
- inp53 (inositol polyphosphate phosphatase)
- sac11 (inositol polyphosphate phosphatase)
- sac12 (inositol polyphosphate phosphatase)
- sgp1 (sphingosine-1-phosphate phosphatase)
- SPOM_SPBC409.18 (phosphatidic acid phosphatase)
- syj1 (inositol-1,4,5-trisphosphate 5-phosphatase 1)
- syj2 (inositol-1,4,5-trisphosphate 5-phosphatase 2)
- tol1 (3'(2'),5'-bisphosphate nucleotidase/inositol-1,4-bisphosphate 1-phosphatase)
- ymr1 (myotubularin family phosphatidylinositol-3-phosphatase)

Identifier: GO:0030258
Parent terms: is a lipid metabolic process
Child terms with annotated genes: lipid oxidation (3); phospholipid dephosphorylation (10)
